Organism: Homo sapiens
Source: MSigDB 2026.2.Hs, Human Phenotype Ontology

Members (615):
AASS ABCD1 ABCD3 ACOX1 ACTA1 ACTB ACTG2 ADAR ADCY6 ADD3 ADGRG1 ADH1C ADNP AFG3L2 AHDC1 ALDH18A1 ALDH3A2 ALDH4A1 ALS2 AMOTL1 AMPD2 ANG ANKRD11 ANXA11 AOPEP
APOE APP APTX AQP4 AR ARHGAP29 ARHGEF38 ARX ASAH1 ASCC1 ASCC3 ASPA ATG7 ATN1 ATP13A2 ATP1A2 ATP1A3 ATP2B3 ATP5F1A ATP7A ATP7B ATXN1 ATXN10 ATXN2 ATXN3
ATXN7 ATXN8 ATXN8OS B4GALNT1 BAP1 BCL11A BMP4 BORCS8 BRAF CACNA1A CACNA1C CACNA1E CACNA1G CAD CAPRIN1 CARMIL2 CARS2 CASK CASZ1 CAV1 CAVIN1 CCN2 CCNF CCR6 CCT3
CDC73 CDH1 CDKL5 CDON CEP85L CFAP410 CHAT CHCHD10 CHD7 CHMP1A CHMP2B CHRNA1 CHRND CHRNE CILK1 CLCN1 CLN8 CMPK2 CNBP CNTNAP1 COBLL1 COL13A1 COL4A5 COL4A6 COL7A1
COLQ COQ2 COQ4 COX18 CRIPTO CRLF1 CRNKL1 CRYAB CSF1R CSPP1 CTNNB1 CTNS CTSA CYP27A1 CYP7B1 DAB1 DAO DCTN1 DCX DDC DDHD2 DES DGUOK DISP1 DKK1
DLG1 DLL1 DLX4 DMPK DMXL2 DNAJB6 DNAJC13 DNM1L DONSON DPYSL5 DST DTYMK DYRK1A DYSF EBF3 ECM1 EEFSEC EIF4A2 EIF4G1 EIF5A ELFN1 EPG5 EPRS1 ERBB4 ERLIN1
ERLIN2 EXOSC5 EXOSC9 EXT1 EXT2 FA2H FARS2 FASTKD5 FBXL4 FBXO28 FBXO7 FDXR FERMT1 FGF10 FGF8 FGFR1 FGFR2 FGFR3 FIG4 FKRP FLAD1 FLCN FLNC FMR1 FOXH1
FOXP2 FRG1 FTH1 FTL FUS FXN GABRD GALC GAS1 GBA1 GBA2 GCDH GCH1 GDAP2 GEMIN4 GFAP GFPT1 GIGYF2 GIPC1 GJB1 GLB1 GLE1 GLI2 GLT8D1 GMPPA
GNAO1 GNAQ GNB1 GNB2 GNE GNS GOSR2 GPRC5B GRHL2 GRHL3 GRIN1 GRIN2D GRM1 GRM7 GSN GTPBP1 GTPBP2 GUCY1A1 GUK1 HACD1 HEPACAM HEXB HGSNAT HIVEP2 HLA-B
HLA-DQA1 HLA-DQB1 HLA-DRB1 HMBS HMGCR HNRNPA1 HNRNPA2B1 HOXB1 HPCA HPDL HPRT1 HSD17B10 HSPG2 HTRA1 HTRA2 HTT IARS2 IDH1 IDH2 IKZF1 IL6ST INPP4A IPO8 IRF2BPL IRF5
IRF6 ITGA7 ITPR1 JAG1 JAM2 JPH1 KAT6A KAT6B KATNB1 KBTBD13 KCNA1 KCNAB2 KCNC3 KCND3 KCNK3 KCNK9 KDM6B KIAA0319L KIF5A KIT KLHL40 KLHL41 KLHL7 KMT2A KMT2B
KY LAMA2 LAMB2 LBR LGI1 LIFR LIG3 LMNB1 LMOD3 LMX1B LONP1 LRP12 LRPPRC LRRK2 LUZP1 MACF1 MADD MAN2C1 MAP2K2 MAP3K20 MAPT MATR3 MB MCCC1 MECP2
MECR MED16 MED17 MEGF10 MFF MGME1 MID1 MINPP1 MMP1 MMP23B MPV17 MPZ MRPS25 MRPS28 MRPS34 MSL2 MSX1 MT-ATP6 MT-ATP8 MT-ND1 MT-ND2 MT-ND3 MT-ND4 MT-ND5 MT-ND6
MT-TK MT-TL1 MT-TL2 MT-TT MT-TV MT-TW MTHFS MTRFR MUSK MYH11 MYH14 MYH2 MYH8 MYL2 MYMK MYO1H MYO9A MYORG MYOT MYPN NAA10 NAA60 NAXE NCAPG2 NDC1
NDE1 NDUFA6 NDUFA9 NDUFAF2 NDUFS1 NDUFS3 NEB NECTIN1 NEFH NEFL NEK1 NEU1 NEUROD2 NF1 NF2 NGLY1 NKX2-5 NODAL NONO NOP56 NOS1 NOTCH2NLC NOTCH3 NPC1 NPC2
NR4A2 NSRP1 NTRK1 NUP54 NUP62 NUS1 NUTM2B-AS1 OCA2 OPA1 OPTN PABPN1 PANK2 PAX7 PAX8 PCNA PDE8B PDGFB PDGFRA PDGFRB PDP1 PDPN PEX1 PEX16 PFN1 PHEX
PI4KA PIGA PIGN PIGP PIGQ PIK3R5 PLA2G6 PLAA PLCH1 PLEC PLIN4 PLP1 PLXND1 PMP22 PNKD PNKP POLG POLG2 POLR1A POLR3A POLR3B PPFIA3 PPIB PRDM13 PRDM16
PRDX3 PRKCG PRKCZ PRKRA PRNP PRPH PRPS1 PSAP PSEN1 PTCH1 PTRHD1 PTS PUF60 PUS3 PYGM PYROXD1 QDPR RAB32 RAB3A RAI1 RARS1 REEP1 REL RELN REPS1
RERE REV3L RFC4 RHBDF2 RHOBTB2 RIC1 RILPL1 RLIM RNASEH1 RNF170 RNU2-2 RNU4-2 RRM1 RRM2B RRP12 RTN2 SACS SATB1 SATB2 SCARB2 SCN1B SCN2A SCN3A SCN4A SCUBE3
SDHA SDHB SDHC SDHD SEC31A SELENON SEMA3E SEPSECS SERPING1 SETBP1 SETX SHH SIGMAR1 SIK1 SIX3 SKI SLC12A2 SLC19A3 SLC1A3 SLC1A4 SLC20A2 SLC25A22 SLC25A4 SLC2A1 SLC2A3
SLC32A1 SLC44A1 SLC52A2 SLC52A3 SLC5A7 SLC6A9 SLC9A6 SMC1A SNCA SNCAIP SNF8 SOD1 SON SORD SOX9 SPART SPEN SPG11 SPG21 SPG7 SPTBN4 SPTLC1 SPTLC2 SPTSSA SQSTM1
SRD5A3 SRPX2 STAG2 STAT3 STIL STUB1 STXBP1 SYNE1 SYNJ1 SYT14 SYT2 TAF1 TAF15 TAMM41 TANGO2 TARDBP TBC1D23 TBCD TBK1 TBP TFG TGIF1 TGM6 THAP11 TIMM8A
TK2 TMEM63B TNNT1 TNPO3 TOP3A TOR1A TP63 TPM2 TPM3 TPP1 TRA2B TRAPPC12 TRAPPC6B TREM2 TRIM8 TRIO TRIP4 TRMT2B TSEN15 TSEN2 TSEN34 TSEN54 TTBK2 TTC19 TUBA4A
TUBB4A TUBB6 TWNK TYMP TYMS UBB UBE3A UBE4B UBQLN2 UBTF UCHL1 UNC13A UNC45B VAC14 VAMP1 VAPB VARS1 VCP VPS11 VPS13A VPS13C VPS35 VRK1 WAC WARS2
WASHC5 WFS1 WSB2 XPO1 XPR1 XRCC1 YARS2 YY1 ZC4H2 ZEB2 ZFX ZFYVE26 ZIC2 ZMYM2 ZNF699

Gene list: HP_DYSPHAGIA
Dysphagia. Difficulty in swallowing. [https://orcid.org/0000-0002-0736-9199]
Exact source: HP:0002015
